# alpha-1,3-mannosylglycoprotein 2-beta-N-acetylglucosaminyltransferase activity

Organism: Caenorhabditis elegans
Source: Gene Ontology annotations
Aspect: molecular function
Evidence codes: IBA biological aspect of ancestor; IDA direct assay; IEA electronic annotation

Catalysis of the reaction: 3-(alpha-D-mannosyl)-beta-D-mannosyl-R + UDP-N-acetyl-alpha-D-glucosamine = 3-(2-[N-acetyl-beta-D-glucosaminyl]-alpha-D-mannosyl)-beta-D-mannosyl-R + H+ + UDP.

Genes annotated directly (3):
- gly-14 (Alpha-1,3-mannosyl-glycoprotein 2-beta-N-acetylglucosaminyltransferase): enables, IDA PMID:9867843; IEA; IBA
- gly-13 (Putative alpha-1,3-mannosyl-glycoprotein 2-beta-N-acetylglucosaminyltransferase): enables, IEA; IBA
- gly-12 (Alpha-1,3-mannosyl-glycoprotein 2-beta-N-acetylglucosaminyltransferase): enables, IDA PMID:9867843; IEA; IBA

Identifier: GO:0003827
Synonyms: alpha-1,3-mannosylglycoprotein beta-1,2-N-acetylglucosaminyltransferase activity
Parent terms: is a acetylglucosaminyltransferase activity; is a catalytic activity, acting on a glycoprotein
